microRNA set: regulation of vitamin D receptor signaling pathway
Species: Mus musculus
Database: miEAA, miRPathDB GO Biological process mature

microRNAs (12):
- mmu-miR-135a-5p
- mmu-miR-135b-5p
- mmu-miR-23a-3p
- mmu-miR-23b-3p
- mmu-miR-34a-5p
- mmu-miR-34c-5p
- mmu-miR-449a-5p
- mmu-miR-449b
- mmu-miR-449c-5p
- mmu-miR-511-5p
- mmu-miR-532-5p
- mmu-miR-582-5p
